Set: SK-MEL-5 cell
Species: Homo sapiens
Database: Enrichr library Tissue Protein Expression from ProteomicsDB
Set type: proteins with high abundance in a cell line or tissue by mass spectrometry
Resource: https://www.proteomicsdb.org/

Genes (301):
AADAT, ABCA12, ABTB3, ACTL8, ACTRT3, ADAM28, ADAMTS15, ADCY8, ADGRA3, ADM, AIM2, ALK, AMFR, ANAPC15, ANGEL2, ANKRD36, ANKRD55, ANO4, ANXA2P2, AQP6, ARHGAP19, ARHGAP22, ASB15, ATF7IP2, ATXN7,
B4GALT3, BANP, BCDIN3D, BCKDHA, BCL7A, BDNF, BDP1, BIRC5, BMP2KL, BMP6, BOLL, BPIFC, BRI3, C1QTNF12, C21orf58, C2CD4B, C5orf24, CALHM6, CARD10, CC2D2A, CCDC146, CCDC78, CCR4, CDC20B, CDYL,
CEACAM16, CEBPB, CENPL, CENPT, CHFR, CHST10, CHST13, CLEC3A, CMTM8, CPT1C, CT45A5, CTCFL, CXCL1, CYP2C18, DAPK1, DCT, DDIT4L, DEMA1, DNAJC27, DNER, DOCK8-AS1, DRC11, DSCR8, DSTYK, DTNB,
DUSP11, DYRK3, E2F6, E4F1, EBF3, ECEL1, EFCAB7, EID3, ELOVL2, ETNK2, EXOC3L2, EYA4, EZH1, F2RL3, FAM222B, FAM47B, FEZF2, FLYWCH1, FOLH1B, FYRD1, GABRP, GAS2, GAS2L1, GAS2L3, GATA6,
GOLGA7B, GPR143, GPR22, GTF2H2C, GTF2H5, GZF1, HAPLN2, HAUS3, HCFC2, HDC, HIPK3, HPS1, ICA1L, ING1, ING3, INO80E, IRF2, JARID2, KAT2B, KAT6A, KATNIP, KBTBD2, KBTBD4, KCNH7, KCNMB3,
KCNS1, KCNT1, KIF17, KLHDC2, KRTAP6-1, LAYN, LEF1, LMOD3, LRIF1, MAFG, MAGEA3, MAGEA6, MAGEB6, MAGEC1, MAGEC2, MAML1, MBD6, MED6, MED7, MED9, MFSD12, MIGA1, MIPOL1, MITF, MKX,
MPND, MTMR7, MUM1, MUTYH, NEK5, NFKBIZ, NOMO1, NOXO1, NR3C2, NR4A3, NSMCE4A, NXT1, NXT2, NYX, OCA2, OR5D14, PAMR1, PATZ1, PAXIP1, PCDHGB6, PCGF1, PCGF2, PCSK5, PDCD7, PDE1A,
PDE8B, PEAK3, PGBD2, PHC1, PINX1, PMFBP1, POLG2, POLR1H, POTED, PRDM15, PSD, PTGIR, PTH1R, PWWP2A, R3HCC1L, RAD54B, RASSF3, RBFA, RBM7, RFX4, RHBDD3, RNF216, RNFT1, RUSC1, RXFP1,
SACK1E, SAGE1, SAMD4A, SAXO5, SBNO2, SCN5A, SCNN1D, SEMA6D, SEPTIN3, SH2D4B, SIX5, SLC16A6, SLC22A17, SLC35B4, SLC35D1, SLC35G1, SLC37A3, SLC45A2, SLC4A10, SLC52A1, SLC8A1, SLC9C2, SLCO5A1, SMOX, SPDEF,
SPTY2D1, SREBF1, SRRD, SS18L1, ST6GAL2, STAB2, SULF1, SUPT7L, SYT10, SYT7, SYTL5, TAF1A, TAF1B, TAF5L, TBC1D16, TBC1D7, TECPR2, TENT5D, TFAP2A, TFAP2D, TFE3, TLR7, TM2D1, TMCO5A, TMEM128,
TMEM161B, TMEM215, TNFAIP3, TPCN2, TRIM13, TRIM27, TRMO, TRPC6, TSPAN5, TSPYL1, TTC21B, TULP2, USP36, USP44, UTP14C, VEGFC, VWA3A, WDR25, WDR97, WNT9A, XYLT1, ZBTB33, ZBTB38, ZBTB41, ZBTB45,
ZBTB9, ZC3H10, ZC3H3, ZCCHC10, ZCCHC17, ZCCHC9, ZCRB1, ZEB2, ZFX, ZMYND19, ZNF233, ZNF234, ZNF24, ZNF280D, ZNF329, ZNF384, ZNF410, ZNF512B, ZNF536, ZNF562, ZNF581, ZNF654, ZNF697, ZNF789, ZNF85,
ZNHIT1
